Factor: E4F1 (E4F transcription factor 1) (part 1 of 3)
Species: Homo sapiens
Database: GTRD 20.06
Method: at least one ChIP-seq meta-cluster of the factor in the promoter, -1000 to +100 bp from the transcription start site

Bound genes (7260):
AAAS, AAGAB, AAK1, AAMP, AANAT, AARS1, AARSD1, AASDH, AASDHPPT, AATF, ABCA10, ABCA11P, ABCA15P, ABCA17P, ABCA3, ABCB7, ABCB8, ABCB9, ABCC12, ABCD1, ABCD4, ABCE1, ABCF1, ABCF3, ABCG1,
ABHD11, ABHD16A, ABHD17A, ABHD18, ABHD8, ABR, ABRAXAS2, ABT1, ABTB3, AC002310.4, AC003102.1, AC004771.4, AC004803.1, AC004832.4, AC004895.1, AC004908.2, AC005229.4, AC005256.1, AC005342.1, AC005618.1, AC005696.1, AC005779.2, AC005785.1, AC005786.2, AC005972.1,
AC005972.3, AC006213.2, AC006238.1, AC006511.4, AC007029.1, AC007601.2, AC007663.3, AC007881.3, AC007950.2, AC008280.3, AC008494.3, AC008572.1, AC008655.2, AC008686.1, AC008735.2, AC008763.1, AC008764.6, AC008825.1, AC008897.2, AC009093.4, AC009118.2, AC009126.1, AC009403.2, AC009570.1, AC009961.1,
AC010271.2, AC010319.3, AC010325.2, AC010327.5, AC010328.1, AC010336.1, AC010487.3, AC010530.1, AC010761.5, AC010894.3, AC010997.5, AC011445.2, AC011468.5, AC011498.1, AC011773.1, AC012313.7, AC012313.9, AC012366.1, AC012564.1, AC012615.1, AC012615.5, AC013394.1, AC013403.2, AC015795.1, AC015849.2,
AC015853.2, AC015936.2, AC016027.1, AC016738.1, AC016773.1, AC017083.1, AC018653.1, AC018926.2, AC019254.1, AC020910.5, AC020922.4, AC021016.3, AC021134.1, AC022007.1, AC022098.4, AC022146.2, AC022400.4, AC022916.1, AC024575.1, AC025442.1, AC026191.1, AC026202.2, AC026471.1, AC027031.2, AC027307.1,
AC027307.3, AC034102.3, AC044849.1, AC048341.2, AC053503.5, AC064836.3, AC067930.1, AC068205.2, AC068724.1, AC068831.6, AC069185.1, AC073333.1, AC073389.1, AC073896.4, AC074029.3, AC074032.1, AC074050.2, AC079171.1, AC079305.1, AC079305.3, AC083843.2, AC083880.1, AC084018.1, AC084125.1, AC084864.1,
AC087190.2, AC087388.1, AC087521.1, AC090023.2, AC090527.3, AC090844.2, AC090970.2, AC091212.1, AC091271.1, AC091965.1, AC092068.1, AC092279.1, AC092720.1, AC092944.1, AC093249.2, AC093503.1, AC093512.1, AC093916.1, AC097532.2, AC099524.1, AC100778.3, AC100830.2, AC100835.1, AC103724.3, AC103952.1,
AC104389.5, AC104506.1, AC105137.2, AC106744.1, AC110769.2, AC112220.2, AC114546.2, AC114730.1, AC114803.1, AC114956.1, AC117386.2, AC118553.1, AC120498.9, AC123595.2, AC123912.2, AC125494.1, AC126175.2, AC126696.1, AC127002.2, AC128709.1, AC131235.3, AC132872.1, AC133550.3, AC135012.2, AC135048.3,
AC135782.3, AC137630.3, AC140725.1, AC142472.1, AC144836.1, AC145285.3, AC231533.1, AC243585.2, ACAA1, ACAD10, ACAP2, ACAP3, ACAT2, ACBD3, ACBD4, ACBD5, ACCS, ACER3, ACLY, ACO2, ACOT13, ACOT7, ACOT8, ACOX1, ACOX3,
ACP2, ACSBG1, ACSL3, ACSM5, ACSS2, ACSS3, ACTL6A, ACTL6B, ACTL8, ACTMAP, ACTN3, ACTN4, ACTR1B, ACTR2, ACTR3, ACTR3B, ACTR3C, ACTR6, ACTR8, ACVR1, ACYP1, AD000671.3, ADAM10, ADAM17, ADAM8,
ADAM9, ADAMTS3, ADAMTSL5, ADAP1, ADARB1, ADAT1, ADAT2, ADCK1, ADCY7, ADGRB2, ADGRE2, ADGRE3, ADGRG1, ADGRG3, ADGRL1, ADGRL1-AS1, ADGRV1, ADIPOR2, ADISSP, ADNP, ADNP2, ADO, ADORA3, ADPGK, ADPRHL1,
ADPRS, ADRM1, ADSL, AEN, AF129075.2, AF213884.3, AFAP1-AS1, AFF1, AFG1L, AFG2A, AFG2B, AFTPH, AGA, AGBL2, AGBL5, AGGF1, AGK, AGK-DT, AGL, AGO1, AGO3, AGPAT5, AHCY, AHCYL1, AHCYL2,
AHI1, AHI1-DT, AHSA1, AHSP, AIDA, AIFM1, AIMP1, AIMP2, AIP, AIRIM, AJ003147.1, AK2, AK3, AK6, AK7, AK9, AKAP11, AKAP17A, AKAP8L, AKIP1, AKIRIN1, AKIRIN2, AKNA, AKR1B1, AKR1E2,
AKTIP, AL008635.1, AL008718.2, AL020996.1, AL020997.2, AL022313.2, AL031123.2, AL031598.1, AL031665.2, AL034428.1, AL034548.1, AL049597.2, AL080276.2, AL109811.4, AL109945.1, AL110292.1, AL133372.2, AL133467.2, AL133551.1, AL136131.2, AL136301.1, AL137802.2, AL137856.1, AL138762.1, AL138831.1,
AL138966.2, AL139035.1, AL139288.1, AL139412.1, AL158152.2, AL158835.2, AL160291.1, AL161756.1, AL161937.1, AL353708.3, AL353771.1, AL353801.3, AL354919.2, AL355001.2, AL355472.2, AL356441.1, AL356488.2, AL357078.1, AL359258.1, AL359878.1, AL360012.1, AL360268.1, AL392046.1, AL449266.1, AL450468.2,
AL451085.1, AL512604.3, AL513320.1, AL590385.1, AL590787.1, AL592295.4, AL596094.1, AL627171.1, AL645608.1, AL645608.8, AL672277.1, AL691403.2, ALAD, ALDH18A1, ALDH1A2, ALDH4A1, ALDOA, ALDOC, ALG1, ALG10, ALG10B, ALG12, ALG14, ALG2, ALG5,
ALG8, ALKBH1, ALKBH2, ALKBH3, ALKBH5, ALKBH6, ALKBH7, ALKBH8, ALPK1, AMBRA1, AMD1, AMDHD2, AMN, AMN1, AMN1-AS1, AMOTL1, AMPD2, AMPD3, ANAPC1, ANAPC10, ANAPC13, ANAPC2, ANAPC4, ANAPC5, ANGEL2,
ANK3, ANKHD1, ANKHD1-DT, ANKHD1-EIF4EBP3, ANKIB1, ANKMY1, ANKMY2, ANKRA2, ANKRD11, ANKRD11-AS2, ANKRD13A, ANKRD13C, ANKRD13C-DT, ANKRD13D, ANKRD16, ANKRD17, ANKRD17-DT, ANKRD20A11P, ANKRD27, ANKRD31, ANKRD34A, ANKRD36, ANKRD36B, ANKRD36C, ANKRD42,
ANKRD42-DT, ANKRD49, ANKRD54, ANO8, ANO9, ANPEP, ANTKMT, ANXA2R, ANXA4, AOC1, AOPEP, AP000347.2, AP000936.1, AP000944.1, AP001062.2, AP001160.3, AP001180.2, AP001267.2, AP001269.4, AP001412.1, AP001432.1, AP001437.1, AP003419.2, AP005262.2, AP005329.3,
AP006623.1, AP1AR, AP1B1, AP1G1, AP1G2, AP1M1, AP1S1, AP1S2, AP2A1, AP2B1, AP2M1, AP3B1, AP3B2, AP3D1, AP3M2, AP3S1, AP3S2, AP4B1, AP4E1, AP4M1, AP5M1, AP5Z1, APBA3, APBB2, APBB3,
APEH, APEX2, APH1A, APLF, APLNR, APMAP, APOBEC3B, APOL4, APOLD1, APOM, APOO, APOOL, APPL2, APTX, AQR, ARAP1, ARB2A, AREL1, ARF1, ARF4, ARFGAP1, ARFGAP2, ARFGEF2, ARFIP1, ARFIP2,
ARFRP1, ARHGAP1, ARHGAP12, ARHGAP18, ARHGAP19, ARHGAP19-SLIT1, ARHGAP22, ARHGAP25, ARHGAP26, ARHGAP4, ARHGAP5, ARHGDIA, ARHGEF1, ARHGEF17, ARHGEF18, ARHGEF37, ARHGEF39, ARHGEF7, ARID1A, ARID1B, ARID2, ARID3A, ARID3B, ARID4A, ARID4B,
ARID5A, ARIH2, ARK2N, ARL14EP, ARL15, ARL16, ARL2BP, ARL5A, ARL5B, ARL6, ARL6IP5, ARL6IP6, ARL8B, ARMC12, ARMC5, ARMC6, ARMCX5, ARMCX5-GPRASP2, ARMH1, ARMH3, ARMH4, ARPC1A, ARPC1B, ARPC2, ARPC3,
ARPC4, ARPC4-TTLL3, ARPC5L, ARPP19, ARRB1, ARRDC2, ARRDC3, ARRDC3-AS1, ARRDC4, ARSA, ARV1, ASAH2B, ASAP3, ASB13, ASB16-AS1, ASB6, ASB7, ASB8, ASCC2, ASF1A, ASF1B, ASH1L, ASH2L, ASIC1, ASPH,
ASPM, ASPSCR1, ASTE1, ASTN2, ASXL1, ASXL2, ATAD2, ATF4, ATF6, ATF6-DT, ATF6B, ATF7, ATF7-NPFF, ATF7IP, ATF7IP2, ATG101, ATG12, ATG13, ATG14, ATG16L1, ATG16L2, ATG2A, ATG3, ATG4A, ATG4B,
ATG4C, ATG5, ATG7, ATL2, ATN1, ATOSA, ATOSB, ATOX1, ATP13A1, ATP13A4, ATP1B2, ATP2A3, ATP2B4, ATP2C1, ATP5F1A, ATP5F1B, ATP5F1C, ATP5F1E, ATP5MC1, ATP5MC2, ATP5MC3, ATP5ME, ATP5MJ, ATP5MK, ATP5PB,
ATP5PD, ATP5PF, ATP6V0A2, ATP6V0CP3, ATP6V0D1, ATP6V0D1-DT, ATP6V0E1, ATP6V1D, ATP6V1E1, ATP6V1E2, ATP6V1G1, ATP6V1G2, ATP6V1G2-DDX39B, ATP6V1H, ATP7A, ATP8A1, ATP8B1-AS1, ATP8B2, ATP9B, ATPAF2, ATPSCKMT, ATR, ATXN2L, ATXN3, ATXN7L1,
ATXN7L3, ATXN7L3-AS1, ATXN7L3B, AUP1, AURKA, AURKAIP1, AURKB, AURKC, AVL9, AXDND1, AXIN1, AZI2, AZIN1, AZIN2, B3GALNT2, B3GALT1-AS1, B3GALT6, B3GALT9, B3GAT3, B3GNT2, B3GNT8, B4GALT1, B4GALT5, B4GAT1, B4GAT1-DT,
B9D1, B9D2, BABAM2, BACC1, BAD, BAG1, BAG5, BAG6, BAHCC1, BAIAP2, BAK1, BANF1, BANP, BATF2, BAZ1A, BAZ2A, BBC3, BBIP1, BBS1, BBS10, BBS12, BBS4, BBS5, BCAN-AS2, BCAP31,
BCAS2, BCAS3, BCAT2, BCCIP, BCDIN3D, BCDIN3D-AS1, BCKDHA, BCL10, BCL2L12, BCL2L13, BCL2L2, BCL2L2-PABPN1, BCL6, BCL7C, BCL9L, BCORL1, BCR, BCRP8, BDH2, BDNF-AS, BECN1, BEST1, BET1L, BFAR, BHLHE40,
BICC1, BIN1, BIN3, BIRC2, BIRC5, BISPR, BIVM, BKGD, BLM, BLOC1S1, BLOC1S3, BLOC1S4, BLOC1S5, BLOC1S5-TXNDC5, BLOC1S6, BLTP2, BLZF1, BMAL1, BMF, BMS1P4, BMS1P4-AGAP5, BOD1L1, BOP1, BORA, BORCS5,
BORCS7, BPGM, BPHL, BPNT1, BRAF, BRAP, BRCA1, BRCA2, BRCC3, BRD2, BRD7, BRF2, BRI3, BRIX1, BRMS1, BROX, BRPF1, BRPF3, BRWD1, BRWD3, BSCL2, BSG, BST2, BTBD1, BTBD19,
BTD, BTF3, BTF3L4, BTG1, BTK, BTN2A2, BTN3A3, BUB1B, BUB3, BUD13, BUD13-DT, BX284668.6, BYSL, BZW1, BZW2, C10orf143, C10orf88, C10orf88B, C10orf95-AS1, C11orf21, C11orf52, C11orf68, C11orf71, C11orf98, C12orf76,
C16orf54, C16orf86, C16orf95, C17orf58, C17orf75, C18orf32, C19orf25, C19orf44, C19orf47, C19orf48P, C19orf53, C19orf81, C19orf84, C1orf122, C1orf159, C1orf174, C1orf50, C1orf52, C1orf74, C1QBP, C1QTNF6, C20orf96, C21orf58, C21orf91, C22orf23,
C22orf39, C22orf46P, C2CD2, C2CD2L, C2CD3, C2CD5, C2orf42, C2orf68, C2orf76, C2orf92, C3orf38, C3orf86P, C4orf33, C4orf36, C4orf46, C5orf15, C5orf22, C5orf34, C5orf63, C6orf120, C6orf52, C6orf62, C6orf89, C7orf25, C8orf44,
C8orf76, C9orf40, C9orf43, C9orf72, C9orf78, CABIN1, CABLES2, CACNA1H, CACNB3, CACTIN, CACTIN-AS1, CACUL1, CAD, CAGE1, CALCOCO1, CALM2, CALM3, CALML4, CALR, CALR3, CALU, CAMK2D, CAMKMT, CAMTA1, CANT1,
CANX, CAP1, CAP1P2, CAPG, CAPN1, CAPN1-AS1, CAPN10, CAPNS1, CAPRIN2, CAPZA1, CAPZB, CARD10, CARD8, CARD9, CARF, CARMIL3, CARS1, CARS2, CASC11, CASC2, CASC3, CASKIN2, CASP7, CASP8, CASZ1,
CATIP, CATSPERD, CATSPERG, CBFA2T2, CBFB, CBLB, CBLL1, CBLL1-AS1, CBR4, CBX3, CBX4, CBX8, CBY1, CC2D1B, CCAR2, CCDC106, CCDC116, CCDC12, CCDC121, CCDC125, CCDC126, CCDC13, CCDC137, CCDC144CP, CCDC157,
CCDC159, CCDC163, CCDC174, CCDC184, CCDC187, CCDC191, CCDC22, CCDC24, CCDC25, CCDC28A, CCDC28A-AS1, CCDC30, CCDC47, CCDC50, CCDC51, CCDC59, CCDC61, CCDC71, CCDC74A, CCDC74B, CCDC77, CCDC8, CCDC82, CCDC83, CCDC9,
CCDC90B, CCDC92, CCDC93, CCHCR1, CCL24, CCM2, CCNB1, CCNB1IP1, CCNB3, CCND3, CCNDBP1, CCNF, CCNH, CCNL1, CCNL2, CCNT1, CCNT2, CCP110, CCR1, CCS, CCSER2, CCT2, CCT4, CCT5, CCT6P1,
CCT7, CCT8, CCZ1, CCZ1P1, CD101-AS1, CD19, CD22, CD226, CD2BP2, CD320, CD46, CD63, CD70, CDC123, CDC14A, CDC14B, CDC20, CDC20-DT, CDC23, CDC25A, CDC26, CDC37, CDC40, CDC42, CDC42SE1,
CDC42SE2, CDC45, CDC5L, CDC6, CDCA2, CDCA3, CDCA5, CDCA7, CDCA7L, CDCA8, CDH13-AS2, CDH22, CDHR3, CDIN1, CDIPT, CDIPTOSP, CDK1, CDK10, CDK11A, CDK11B, CDK13, CDK16, CDK17, CDK20, CDK2AP2,
CDK5, CDK5RAP2, CDK5RAP3, CDK6, CDK6-AS1, CDK7, CDK8, CDK9, CDKL3, CDKN2AIP, CDKN2C, CDKN2D, CDNF, CDON, CDR2, CDR2-DT, CDV3, CEACAMP10, CEBPZ, CELF3, CELF5, CENPA, CENPC, CENPE, CENPF,
CENPI, CENPK, CENPL, CENPN, CENPO, CENPP, CENPQ, CENPT, CENPU, CENPW, CEP104, CEP112, CEP120, CEP128, CEP131, CEP135, CEP152, CEP162, CEP164, CEP170, CEP192, CEP20, CEP250, CEP290, CEP41,
CEP44, CEP55, CEP57, CEP63, CEP76, CEP83, CEP83-DT, CEP89, CEP95, CEP97, CEPT1, CERS6, CERT1, CES2, CETN2, CETN3-AS1, CFAP119, CFAP20, CFAP206, CFAP210, CFAP221, CFAP298, CFAP298-TCP10L, CFAP36, CFAP410,
CFAP43, CFAP52, CFAP57, CFAP61, CFAP69P1, CFAP74, CFAP77, CFL1, CFLAR, CFLAR-AS1, CGB1, CGB2, CGGBP1, CHAC2, CHAF1A, CHCHD10, CHCHD2, CHCHD2P1, CHCHD3, CHCHD5, CHCHD6, CHCT1, CHD1, CHD2, CHD6,
CHD8, CHD9, CHEK1, CHEK2, CHERP, CHFR, CHGB, CHLSN, CHM, CHMP1A, CHMP1B, CHMP2A, CHMP3, CHMP4A, CHMP4B, CHMP5, CHMP7, CHORDC1, CHP1, CHPF, CHRNB1, CHST11, CHST14, CHTF18, CHTOP,
CHUK, CHURC1, CHURC1-FNTB, CIAO1, CIAO2A, CIAO2B, CIAO3, CIAPIN1, CIB2, CIC, CIDECP1, CIMIP5, CIMIP6, CIP2A, CIRBP, CIRSR, CISD1, CISD3, CISH, CISTR, CITED1, CITED2, CIZ1, CKAP5, CKLF,
CKLF-CMTM1, CKS1B, CKS2, CLASP1, CLASP2, CLASRP, CLBA1, CLCC1, CLCN3, CLCN6, CLDN12, CLEC16A, CLEC17A, CLEC4C, CLHC1, CLIC1, CLINT1, CLIP1, CLK2, CLK3, CLK4, CLN3, CLN5, CLNS1A, CLOCK,
CLP1, CLPP, CLPTM1, CLPX, CLTA, CLTC, CLTCL1, CLUH, CLUHP3, CMC2, CMPK1, CMPK2, CMTR2, CNBD2, CNDP2, CNEP1R1, CNGB1, CNIH1, CNIH2, CNIH4, CNN2, CNOT1, CNOT10, CNOT11, CNOT2,
CNOT6, CNST, CNTN2, CNTNAP2, CNTRL, CNTROB, COA4, COA5, COA6, COA8, COASY, COG2, COG3, COG4, COG5, COG8, COIL, COL16A1, COL20A1, COL4A2, COLGALT1, COMMD1, COMMD2, COMMD4, COMMD5,
COMMD6, COMMD9, COMTD1, COP1, COPA, COPE, COPG1, COPG2, COPS2, COPS3, COPS5, COPS7A, COPS7B, COPS8, COPS8-DT, COPZ1, COQ10B, COQ3, COQ4, COQ5, COQ6, COQ7, COQ7-DT, COQ8B, COQ9,
CORO1C, CORO7, COX10, COX10-DT, COX11, COX14, COX15, COX16, COX17, COX18, COX19, COX4I1, COX5B, COX6A1, COX6B1, COX7A2L, COX7B, COX7C, COX8A, COXFA4, CP, CPAMD8, CPAP, CPB2-AS1, CPEB3,
CPEB4, CPLANE2, CPLX1, CPNE1, CPSF1, CPSF2, CPSF7, CPT2, CPTP, CPXM1, CR559946.1, CRACR2B, CRADD, CRAMP1, CRAT, CRB3, CRCP, CREB3, CREB3L1, CREB3L4, CREBRF, CRELD1, CRELD2, CREM, CRIPT,
CRKL, CRLS1, CRNKL1, CROCC, CROCCP2, CRTC2, CRTC3-AS1, CRYZ, CRYZL1, CSAD, CSAG1, CSAG4, CSKMT, CSMD1, CSNK1A1, CSNK1D, CSNK1E, CSNK1G1, CSNK1G2, CSNK1G3, CSNK2A1, CSNK2B, CSPP1, CSRNP2, CSTF1,
CSTF2, CSTF3, CSTF3-DT, CSTPP1, CT45A1, CT45A10, CT55, CTB-1I21.1, CTDNEP1, CTDSP1, CTDSP2, CTDSPL2, CTIF, CTNNA1, CTNNA2, CTNNB1, CTNNBL1, CTNS, CTR9, CTSB, CTSC, CTSL, CTSS, CTTN, CTTNBP2,
CTU1, CU104787.1, CUEDC2, CUL2, CUL3, CUL7, CUL9, CUTA, CUTC, CWC15, CWC22, CWC25, CWC27, CWF19L1, CWF19L2, CXCL16, CXorf38, CXXC1, CYB561D1, CYB561D2, CYB5A, CYB5B, CYB5D2, CYB5R4, CYB5R5,
CYBC1, CYCS, CYLD, CYP20A1, CYP2E1, CYP46A1, CYP4V2, CYP51A1, CYP51A1-AS1, CYREN, CYRIB, CYSTM1, CYTH2, CZIB, CZIB-DT, DAB1, DALRD3, DANCR, DAP3, DAPK3, DARS2, DAXX, DAZAP2, DBF4, DBF4B,
DBI, DBIL5P, DBNL, DBP, DBR1, DBT, DCAF1, DCAF11, DCAF12, DCAF13, DCAF16, DCAF17, DCAF4, DCAF4L2, DCAF5, DCAF6, DCAF7, DCAF8, DCAKD, DCBLD2, DCDC1, DCLRE1B, DCLRE1C, DCP1A, DCP1B,
DCPH1, DCTN1, DCTN2, DCTN3, DCTN5, DCTN6, DCTN6-DT, DCUN1D2, DCUN1D3, DCUN1D4, DDA1, DDB1, DDI2, DDIAS, DDIT3, DDIT4, DDOST, DDX1, DDX10, DDX11, DDX11-AS1, DDX11L10, DDX17, DDX18, DDX19A,
DDX19A-DT, DDX19B, DDX21, DDX23, DDX24, DDX25, DDX27, DDX31, DDX39A, DDX39B, DDX39B-AS1, DDX3X, DDX41, DDX42, DDX47, DDX49, DDX5, DDX50, DDX51, DDX53, DDX54, DDX55, DDX56, DDX59, DEDD2,
DEF6, DEFB133, DELE1, DENND1B, DENND2B, DENND4A, DENND6A, DENND6A-DT, DENND6B, DENR, DENRP4, DEPDC4, DERL3, DESI1, DEXI, DFFA, DFFB, DGAT2, DGAT2-DT, DGCR6L, DGKA, DGKE, DGUOK, DHCR24, DHCR7,
DHCR7-DT, DHDDS, DHFR2, DHODH, DHPS, DHX16, DHX29, DHX33, DHX34, DHX36, DHX37, DHX38, DHX40, DHX57, DHX8, DIABLO, DIAPH1, DIDO1, DIO3OS, DIS3, DIS3L2, DISC1, DISP3, DKC1, DLAT,
DLD, DLEC1, DLG2, DLGAP1-AS6, DLGAP4-AS1, DLGAP5, DLL1, DLST, DLX2, DMAC2, DMAC2L, DMAP1, DMPK, DMTF1, DMTF1-AS1, DMWD, DMXL1, DMXL2, DNAAF19, DNAAF3, DNAAF4, DNAAF4-CCPG1, DNAAF5, DNAH2, DNAH7,
DNAI1, DNAI3, DNAI7, DNAJA3, DNAJB1, DNAJB11, DNAJB12, DNAJB13, DNAJB14, DNAJB2, DNAJB4, DNAJB5, DNAJB5-DT, DNAJB6, DNAJB9, DNAJC1, DNAJC13, DNAJC14, DNAJC17, DNAJC19, DNAJC2, DNAJC21, DNAJC24, DNAJC28, DNAJC4,
DNAJC8, DNAJC9-AS1, DNAL4, DNASE1, DNASE2, DNLZ, DNM1, DNM2, DNPEP, DNPEP-AS1, DNTTIP1, DNTTIP2, DOCK4, DOHH, DOK2, DOK4, DOLK, DORIP1, DOT1L, DPAGT1, DPF1, DPH1, DPH2, DPH3, DPH5,
DPH5-DT, DPM1, DPM2, DPM3, DPP3, DPP8, DPP9, DPY19L3, DPY19L3-DT, DPY19L4, DPY30, DPYD, DPYSL2, DQX1, DR1, DRAM1, DRAM2, DRAP1, DRC10, DRC12, DRC3, DRC4, DRC7, DROSHA, DSCR4,
DSCR8, DSE, DSTYK, DTWD1, DTYMK, DUS1L, DUS2, DUSP19, DUSP23, DUSP7, DVL2, DXO, DYM, DYNC1I2, DYNC1LI1, DYNC2H1, DYNC2I2, DYNC2LI1, DYNLL1, DYNLRB2, DYNLT2, DYNLT2B, DYNLT3, DYRK1A, DZANK1,
DZIP3, E2F2, E2F4, E2F5, E2F6, E2F8, E4F1, EAF1, EAPP, EBAG9, EBLN3P, EBNA1BP2, EBP, ECH1, ECHDC1, ECHDC2, ECI1, EDC3, EDC4, EDDM13, EDEM1, EDEM2, EDEM3, EDF1, EDRF1,
EDRF1-DT, EEA1, EED, EEF1A1, EEF1A1P23, EEF1B2, EEF1D, EEF1G, EEF2, EEF2K, EEFSEC, EFCAB11, EFCAB14, EFCAB6, EFCAB6-DT, EFCAB7, EFHB, EFHC1, EFNA3, EFTUD2, EGFL7, EGLN1, EGLN3, EGR3, EHMT1,
EIF1, EIF1AD, EIF1B, EIF2A, EIF2AK1, EIF2AK3, EIF2AK3-DT, EIF2B1, EIF2B2, EIF2B3, EIF2B4, EIF2B5, EIF2D, EIF2S1, EIF2S2, EIF3B, EIF3D, EIF3F, EIF3G, EIF3H, EIF3I, EIF3K, EIF3L, EIF3M, EIF4A1,
EIF4A2, EIF4A3, EIF4B, EIF4E2, EIF4ENIF1, EIF4G1, EIF4G3, EIF5, EIF5A2, EIF5B, EIPR1, ELAC2, ELK3, ELK4, ELL, ELMO2, ELMOD2, ELMOD3, ELN-AS1, ELOA-AS1, ELOC, ELOVL5, ELOVL6, ELP3, ELP5,
ELP6, EMC1, EMC3, EMC4, EMC7, EMC8, EMC9, EME1, EME2, EMG1, EMG1-1, EML2, EMSY, EMSY-DT, EN1, ENDOG, ENDOV, ENKD1, ENKUR, ENO1, ENO1-AS1, ENO3, ENOX2, ENPP3, ENSA,
ENSG00000004866, ENSG00000100101, ENSG00000103472, ENSG00000105793, ENSG00000111780, ENSG00000115239, ENSG00000116957, ENSG00000120709, ENSG00000125514, ENSG00000130703, ENSG00000133961, ENSG00000139323, ENSG00000140650, ENSG00000145391, ENSG00000148362, ENSG00000151327, ENSG00000152926, ENSG00000158169, ENSG00000159239, ENSG00000163156, ENSG00000166272, ENSG00000171570, ENSG00000174840, ENSG00000175730, ENSG00000176222,
ENSG00000176700, ENSG00000179101, ENSG00000180385, ENSG00000181222, ENSG00000182621, ENSG00000182912, ENSG00000184220, ENSG00000184414, ENSG00000186854, ENSG00000188002, ENSG00000188185, ENSG00000188223, ENSG00000196096, ENSG00000196295, ENSG00000196605, ENSG00000196741, ENSG00000196826, ENSG00000197099, ENSG00000197912, ENSG00000197943, ENSG00000198106, ENSG00000198211, ENSG00000198948, ENSG00000200084, ENSG00000202344,
ENSG00000203321, ENSG00000203441, ENSG00000203709, ENSG00000203761, ENSG00000204055, ENSG00000205596, ENSG00000206145, ENSG00000206828, ENSG00000213160, ENSG00000213904, ENSG00000214347, ENSG00000215067, ENSG00000215146, ENSG00000215154, ENSG00000215237, ENSG00000215790, ENSG00000215878, ENSG00000217776, ENSG00000217801, ENSG00000220804, ENSG00000221990, ENSG00000223473, ENSG00000223478, ENSG00000223508, ENSG00000223546,
ENSG00000223635, ENSG00000223646, ENSG00000223653, ENSG00000223745, ENSG00000223768, ENSG00000223799, ENSG00000223899, ENSG00000224032, ENSG00000224043, ENSG00000224063, ENSG00000224157, ENSG00000224311, ENSG00000224322, ENSG00000224358, ENSG00000224467, ENSG00000224505, ENSG00000224565, ENSG00000224579, ENSG00000224616, ENSG00000224620, ENSG00000224647, ENSG00000224786, ENSG00000224988, ENSG00000225506, ENSG00000225513,
ENSG00000225880, ENSG00000225969, ENSG00000226200, ENSG00000226314, ENSG00000226445, ENSG00000226553, ENSG00000226767, ENSG00000226819, ENSG00000226853, ENSG00000226886, ENSG00000226933, ENSG00000226944, ENSG00000226964, ENSG00000227014, ENSG00000227398, ENSG00000227492, ENSG00000227540, ENSG00000227671, ENSG00000227775, ENSG00000228043, ENSG00000228144, ENSG00000228175, ENSG00000228265, ENSG00000228274, ENSG00000228288,
ENSG00000228293, ENSG00000228327, ENSG00000228393, ENSG00000228404, ENSG00000228616, ENSG00000228624, ENSG00000228791, ENSG00000228903, ENSG00000229388, ENSG00000229539, ENSG00000229766, ENSG00000229862, ENSG00000230138, ENSG00000230185, ENSG00000230216, ENSG00000230258, ENSG00000230323, ENSG00000230400, ENSG00000230530, ENSG00000230618, ENSG00000230789, ENSG00000231154, ENSG00000231160, ENSG00000231188, ENSG00000231304,
ENSG00000231471, ENSG00000231770, ENSG00000231793, ENSG00000232098, ENSG00000232352, ENSG00000232909, ENSG00000232947, ENSG00000233203, ENSG00000233236, ENSG00000233352, ENSG00000233695, ENSG00000233720, ENSG00000233730, ENSG00000233797, ENSG00000233806, ENSG00000233850, ENSG00000233937, ENSG00000234494, ENSG00000235042, ENSG00000235058, ENSG00000235189, ENSG00000235494, ENSG00000235944, ENSG00000236021, ENSG00000236107,
ENSG00000236216, ENSG00000236269, ENSG00000236519, ENSG00000236617, ENSG00000236643, ENSG00000236677, ENSG00000236869, ENSG00000237021, ENSG00000237054, ENSG00000237436, ENSG00000237643, ENSG00000237775, ENSG00000237879, ENSG00000237947, ENSG00000239969, ENSG00000240097, ENSG00000240790, ENSG00000241721, ENSG00000242073, ENSG00000242337, ENSG00000243024, ENSG00000243280, ENSG00000244036, ENSG00000245552, ENSG00000245694,
ENSG00000245904, ENSG00000245910, ENSG00000245958, ENSG00000246250, ENSG00000246263, ENSG00000246560, ENSG00000246889, ENSG00000246982, ENSG00000247199, ENSG00000247317, ENSG00000247735, ENSG00000248092, ENSG00000248101, ENSG00000248503, ENSG00000248884, ENSG00000248925, ENSG00000249345, ENSG00000249494, ENSG00000249572, ENSG00000249898, ENSG00000250222, ENSG00000250231, ENSG00000250938, ENSG00000251298, ENSG00000251445,
ENSG00000251569, ENSG00000252211, ENSG00000253320, ENSG00000253552, ENSG00000253582, ENSG00000253603, ENSG00000253618, ENSG00000253669, ENSG00000253832, ENSG00000253981, ENSG00000254067, ENSG00000254275, ENSG00000254427, ENSG00000254483, ENSG00000254635, ENSG00000254678, ENSG00000254692, ENSG00000254732, ENSG00000254780, ENSG00000254791, ENSG00000254860, ENSG00000254929, ENSG00000255073, ENSG00000255104, ENSG00000255139,
ENSG00000255198, ENSG00000255234, ENSG00000255292, ENSG00000255432, ENSG00000255439, ENSG00000255507, ENSG00000255508, ENSG00000255513, ENSG00000255517, ENSG00000255568, ENSG00000255663, ENSG00000255679, ENSG00000255835, ENSG00000255992, ENSG00000256028, ENSG00000256100, ENSG00000256206, ENSG00000256407, ENSG00000256464, ENSG00000256500, ENSG00000256566, ENSG00000256591, ENSG00000256632, ENSG00000256646, ENSG00000256742,
ENSG00000256861, ENSG00000256966, ENSG00000257052, ENSG00000257065, ENSG00000257155, ENSG00000257221, ENSG00000257379, ENSG00000257476, ENSG00000257488, ENSG00000257489, ENSG00000257512, ENSG00000257800, ENSG00000257818, ENSG00000258017, ENSG00000258038, ENSG00000258101, ENSG00000258125, ENSG00000258285, ENSG00000258311, ENSG00000258325, ENSG00000258465, ENSG00000258620, ENSG00000258633, ENSG00000258674, ENSG00000258704,
ENSG00000258790, ENSG00000258924, ENSG00000258957, ENSG00000259053, ENSG00000259080, ENSG00000259288, ENSG00000259319, ENSG00000259467, ENSG00000259522, ENSG00000259560, ENSG00000259595, ENSG00000259687, ENSG00000259786, ENSG00000259826, ENSG00000259867, ENSG00000259899, ENSG00000259943, ENSG00000259984, ENSG00000260093, ENSG00000260101, ENSG00000260156, ENSG00000260170, ENSG00000260219, ENSG00000260233, ENSG00000260404,
ENSG00000260493, ENSG00000260519, ENSG00000260565, ENSG00000260572, ENSG00000260729, ENSG00000260735, ENSG00000260778, ENSG00000260803, ENSG00000260927, ENSG00000261002, ENSG00000261067, ENSG00000261071, ENSG00000261202, ENSG00000261235, ENSG00000261242, ENSG00000261259, ENSG00000261349, ENSG00000261420, ENSG00000261487, ENSG00000261553, ENSG00000261717, ENSG00000261727, ENSG00000261761, ENSG00000261832, ENSG00000261884
